biotin carboxylase activity
Rattus norvegicus, Gene Ontology annotations

Catalysis of the reaction: ATP + biotin-carboxyl-carrier protein + CO2 = ADP + phosphate + carboxybiotin-carboxyl-carrier protein.

Identifier: GO:0004075
Parent terms: is a ligase activity, forming carbon-nitrogen bonds
Aspect: molecular function
Evidence codes: IEA electronic annotation

Genes annotated directly (1):
- Acacb (acetyl-CoA carboxylase beta): enables, IEA
